# Congenital deficiency in alpha-fetoprotein ORPHA:168612

Organism: Homo sapiens
Source: Enrichr library Orphanet Augmented 2021
Set type: genes associated with a disease
Resource: http://www.orphadata.org/

Genes (101):
- F11 (coagulation factor XI)
- FGA (fibrinogen alpha chain)
- APOB (apolipoprotein B)
- UNC93A (unc-93 homolog A)
- NR1H4 (nuclear receptor subfamily 1 group H member 4)
- PRODH2 (proline dehydrogenase 2)
- MATN3 (matrilin 3)
- ABCG8 (ATP binding cassette subfamily G member 8)
- SERPINA7 (serpin family A member 7)
- C8A (complement C8 alpha chain)
- FGB (fibrinogen beta chain)
- PLA2G12B (phospholipase A2 group XIIB)
- FETUB (fetuin B)
- SLC17A2 (solute carrier family 17 member 2)
- F2 (coagulation factor II, thrombin)
- SHBG (sex hormone binding globulin)
- SERPINA5 (serpin family A member 5)
- SERPINA4 (serpin family A member 4)
- TM6SF2 (transmembrane 6 superfamily member 2)
- APOC3 (apolipoprotein C3)
- THPO (thrombopoietin)
- SP5 (Sp5 transcription factor)
- TM4SF5 (transmembrane 4 L six family member 5)
- HABP2 (hyaluronan binding protein 2)
- FGG (fibrinogen gamma chain)
- F13B (coagulation factor XIII B chain)
- C8B (complement C8 beta chain)
- ITIH3 (inter-alpha-trypsin inhibitor heavy chain 3)
- UGT2A3 (UDP glucuronosyltransferase family 2 member A3)
- AHSG (alpha 2-HS glycoprotein)
- RBP4 (retinol binding protein 4)
- UGT2B27P (UDP glucuronosyltransferase family 2 member B27, pseudogene)
- HPX (hemopexin)
- APOA2 (apolipoprotein A2)
- VTN (vitronectin)
- MBL2 (mannose binding lectin 2)
- FTCD (formimidoyltransferase cyclodeaminase)
- AGT (angiotensinogen)
- TTR (transthyretin)
- GPC6 (glypican 6)
- SAA4 (serum amyloid A4, constitutive)
- CPN1 (carboxypeptidase N subunit 1)
- SMLR1 (small leucine rich protein 1)
- SERPINC1 (serpin family C member 1)
- PAQR9 (progestin and adipoQ receptor family member 9)
- NPC1L1 (NPC1 like intracellular cholesterol transporter 1)
- CPB2 (carboxypeptidase B2)
- SLC22A7 (solute carrier family 22 member 7)
- SERPINA11 (serpin family A member 11)
- CPS1 (carbamoyl-phosphate synthase 1)
- EVA1A (eva-1 homolog A, regulator of programmed cell death)
- ALB (albumin)
- INHBE (inhibin subunit beta E)
- TECTB (tectorin beta)
- OIT3 (oncoprotein induced transcript 3)
- SERPINA6 (serpin family A member 6)
- SLC2A2 (solute carrier family 2 member 2)
- NR0B2 (nuclear receptor subfamily 0 group B member 2)
- FST (follistatin)
- APOA1 (apolipoprotein A1)
- FABP1 (fatty acid binding protein 1)
- SERPIND1 (serpin family D member 1)
- MAT1A (methionine adenosyltransferase 1A)
- NCAPD2P1 (non-SMC condensin I complex subunit D2 pseudogene 1)
- FBXL21P (F-box and leucine rich repeat protein 21, pseudogene)
- UGT2B10 (UDP glucuronosyltransferase family 2 member B10)
- IGF2 (insulin like growth factor 2)
- FGL1 (fibrinogen like 1)
- AFP (alpha fetoprotein)
- APOA4 (apolipoprotein A4)
- A1CF (APOBEC1 complementation factor)
- FN1 (fibronectin 1)
- IGFBP1 (insulin like growth factor binding protein 1)
- GATA4 (GATA binding protein 4)
- AOX1 (aldehyde oxidase 1)
- FOXA2 (forkhead box A2)
- CLDN6 (claudin 6)
- ITIH2 (inter-alpha-trypsin inhibitor heavy chain 2)
- F7 (coagulation factor VII)
- SLC38A4 (solute carrier family 38 member 4)
- ENPP1 (ectonucleotide pyrophosphatase/phosphodiesterase 1)
- APOH (apolipoprotein H)
- AFM (afamin)
- APOA5 (apolipoprotein A5)
- GPC3 (glypican 3)
- MTTP (microsomal triglyceride transfer protein)
- ABCC6P1 (ATP binding cassette subfamily C member 6 pseudogene 1)
- BPIFB2 (BPI fold containing family B member 2)
- PKLR (pyruvate kinase L/R)
- DUSP9 (dual specificity phosphatase 9)
- FOXA3 (forkhead box A3)
- KARS1P2 (lysyl-tRNA synthetase 1 pseudogene 2)
- DLK1 (delta like non-canonical Notch ligand 1)
- SLC17A1 (solute carrier family 17 member 1)
- ARSL (arylsulfatase L)
- EPO (erythropoietin)
- PCSK9 (proprotein convertase subtilisin/kexin type 9)
- PAH (phenylalanine hydroxylase)
- AMBP (alpha-1-microglobulin/bikunin precursor)
- F10 (coagulation factor X)
- ADH6 (alcohol dehydrogenase 6 (class V))
